NAT8L
Homo sapiens, miEAA, NPInter mature

microRNAs (6):
hsa-miR-16-1-3p hsa-miR-193b-3p hsa-miR-3192-5p hsa-miR-513a-3p hsa-miR-552-3p hsa-miR-615-3p
